Organism: Homo sapiens
Source: Enrichr library BioPlex 2017
Set type: proteins that physically interact with the named protein or belong to its complex
Resource: http://bioplex.hms.harvard.edu/

Genes (11):
- BHLHA15 (basic helix-loop-helix family member a15)
- CASQ2 (calsequestrin 2)
- CD44 (CD44 molecule (IN blood group))
- H1-6 (H1.6 linker histone, cluster member)
- PPAN (peter pan homolog)
- PRDM5 (PR/SET domain 5)
- PRICKLE3 (prickle planar cell polarity protein 3)
- RAP1GDS1 (Rap1 GTPase-GDP dissociation stimulator 1)
- SDC1 (syndecan 1)
- SDC2 (syndecan 2)
- TMEFF1 (transmembrane protein with EGF like and two follistatin like domains 1)

Gene set: PRDM10
